# INAFM1

Organism: Homo sapiens
Source: miEAA, miRTarBase mature

microRNAs (55):
- hsa-miR-1321
- hsa-miR-134-3p
- hsa-miR-141-5p
- hsa-miR-1587
- hsa-miR-1827
- hsa-miR-1910-3p
- hsa-miR-211-3p
- hsa-miR-2392
- hsa-miR-25-5p
- hsa-miR-3127-5p
- hsa-miR-3190-5p
- hsa-miR-3620-5p
- hsa-miR-3622b-5p
- hsa-miR-3664-3p
- hsa-miR-3670
- hsa-miR-3689d
- hsa-miR-3926
- hsa-miR-3934-3p
- hsa-miR-4265
- hsa-miR-4270
- hsa-miR-4296
- hsa-miR-4322
- hsa-miR-4437
- hsa-miR-4441
- hsa-miR-4492
- hsa-miR-4498
- hsa-miR-450b-3p
- hsa-miR-4524a-3p
- hsa-miR-4656
- hsa-miR-4674
- hsa-miR-4675
- hsa-miR-4695-5p
- hsa-miR-4709-3p
- hsa-miR-4713-3p
- hsa-miR-4739
- hsa-miR-4741
- hsa-miR-4756-5p
- hsa-miR-5001-5p
- hsa-miR-506-5p
- hsa-miR-5197-5p
- hsa-miR-548s
- hsa-miR-638
- hsa-miR-6511a-5p
- hsa-miR-665
- hsa-miR-6754-5p
- hsa-miR-6799-5p
- hsa-miR-6829-5p
- hsa-miR-6840-3p
- hsa-miR-6851-5p
- hsa-miR-6854-5p
- hsa-miR-760
- hsa-miR-762
- hsa-miR-769-3p
- hsa-miR-7854-3p
- hsa-miR-7974
